# GMP reductase complex

Organism: Homo sapiens
Source: Gene Ontology annotations
Aspect: cellular component
Evidence codes: IEA electronic annotation

An oxidoreductase complex which is capable of GMP reductase activity. It catalyses the irreversible reaction: GMP + 2 H+ + NADPH => IMP + NADP+ + NH4.

Genes annotated directly (2):
- GMPR (guanosine monophosphate reductase): part of, IEA
- GMPR2 (guanosine monophosphate reductase 2): part of, IEA

Identifier: GO:1902560
Parent terms: is a oxidoreductase complex
